Organism: Mus musculus (genes given as human orthologs)
Source: Harmonizome dataset MPO Gene-Phenotype Associations
Set type: phenotype
Association: gene-phenotype associations from phenotyping studies of knockout mice
Measurement: association by various assays depending on phenotype

Genes (9):
AK7, CBY1, DPCD, HYDIN, KIF27, MUC5B, NME5, TEKT2, TTLL1

Gene list: abnormal mucociliary clearance
anomaly in the mechanism that removes mucus and other foreign particles and microorganisms from the lungs by directed ciliary movement and secretory activity of the tracheobronchial submucosal glands (Mammalian Phenotype Ontology, MP_0001947)
Link: http://www.informatics.jax.org/searches/Phat.cgi?id=MP:0001947
